# GO0060371 regulation of atrial cardiac muscle cell membrane depolarization

Organism: Homo sapiens
Source: miEAA, miRWalk GO mature

microRNAs (3):
hsa-miR-210-3p, hsa-miR-296-3p, hsa-miR-335-5p
